# CCDC90B

Organism: Homo sapiens
Source: miEAA, miRTarBase mature

microRNAs (18):
- hsa-miR-197-3p
- hsa-miR-3187-3p
- hsa-miR-3663-5p
- hsa-miR-4435
- hsa-miR-4540
- hsa-miR-4701-5p
- hsa-miR-4716-5p
- hsa-miR-4781-3p
- hsa-miR-4799-5p
- hsa-miR-548s
- hsa-miR-588
- hsa-miR-601
- hsa-miR-6131
- hsa-miR-6508-5p
- hsa-miR-6780a-3p
- hsa-miR-6881-3p
- hsa-miR-8067
- hsa-miR-877-3p
